# Stem cell, Submandibular gland

Organism: Mus musculus
Source: CellMarker 2.0
Tissue: Submandibular gland
Condition: normal

Marker genes (5):
- Cd24a (CD24a antigen): experiment (PMID 21719134)
- Itga6 (integrin alpha 6): experiment (PMID 21719134)
- Kit (Kit proto-oncogene receptor tyrosine kinase): experiment (PMID 21719134, 21998334)
- Ly6a (lymphocyte antigen 6 family member A): reported as Sca-1; experiment (PMID 20224192)
- Prom1 (prominin 1): reported as CD133; experiment (PMID 21719134)

Cell Ontology: CL:0000034
Papers: Involvement of the IL-6/STAT3/Sca-1 system in proliferation of duct cells following duct ligation in the submandibular gland of mice. The journal of medical investigation : JMI 2009 (PMID 20224192) | Regeneration of irradiated salivary glands with stem cell marker expressing cells. Radiotherapy and oncology : journal of the European Society for Therapeutic 2011 (PMID 21719134) | A novel aldehyde dehydrogenase-3 activator leads to adult salivary stem cell enrichment in vivo. Clinical cancer research : an official journal of the American Association for Cancer Research 2011 (PMID 21998334)
